# mitochondrial complex IV deficiency nuclear type 17

Organism: Rattus norvegicus
Source: Alliance of Genome Resources disease annotations
Evidence codes: IEA electronic annotation

A COX deficiency, benign infantile mitochondrial myopathy that has material basis in homozygous or compound heterozygous mutation in the COA8 gene on chromosome 14q32.33.

Associated genes (1):
- Coa8 (cytochrome c oxidase assembly factor 8): implicated via orthology, IEA based on COA8 (Hsa), Coa8 (Dme)

Identifier: DOID:0070502
Synonyms: COA8-RELATED CONDITION; MC4DN17
Parent terms: is a autosomal recessive disease; is a COX deficiency, benign infantile mitochondrial myopathy
